# StemCell_Pramoonjago06_50genes_UpRegulated

Organism: Homo sapiens
Source: GeneSigDB
Tissue: Stem Cell
Study organism: Human
Platform: affy_U133A
Source paper: PMID 16636670, Table31

Table 3. The 50 probe sets detecting the greatest degree of transcript upregulation with Sox4 RNA interference knockdown in ACC3 cells

Genes (44):
ADM AMPD3 BHLHE40 BNIP3 BTG1 BTN2A1 CAPRIN2 CCNG2 CCNL1 CLK1 CXCR4 DUSP4 FGD6 GDF15 GPRC5A GRB10 IER3 IL1B INSIG2 JUN KDM3A MAFF MXI1 MYD88 NDRG1
NFIL3 PHF1 PHLDA1 PLIN2 RBCK1 RIT1 RND3 SERPINE1 SLC2A3 SOD2 STC1 STC2 TIPARP TNFAIP3 TNIP2 TPBG TRIB3 VEGFA ZFP36L1
